SMAD4 (SMAD family member 4)
Homo sapiens, ChEA3 tissue library, retina

Content: genes co-expressed with the factor in samples of this tissue

Co-expressed genes (300):
ZNF207, MBTD1, THOC1, ZNF397, MIB1, ZNF286A, ZNF532, LIG3, TCF12, NOL4, PPM1D, SPAG9, CCP110, SMCHD1, LRRC37B, CEP95, ZNF594, POLI, RELCH, ATAD5, MTMR4, TAOK1, SRSF1, SETD6, PAXBP1,
GOLGA6L9, PIK3C3, NCBP3, ELP2, TMEM170A, KIAA0753, PAFAH1B1, IREB2, GABPB1, POLG2, LUC7L3, ZNF260, CTC-325H20.7, WSB1, RAB11FIP1P1, ZNF781, ZKSCAN2, ZNF559-ZNF177, LRRC37A4P, UBE2Q2P2, ZNF69, ZNF551, ZNF559, ZNF738, TP53BP1,
MSI2, ZNF708, ZNF558, RNF138, RPAIN, ZNF417, ZNF833P, CTDSPL2, ZNF154, RTTN, MYEF2, ADAMTS18, HEATR6, ZNF778, ZSCAN29, METTL16, SMARCE1, RP11-835E18.4, DPY19L3, RBM25, CARD8, YPEL1, ZNF266, SUZ12P1, MSL1,
ZNF24, MMD, ICE2, DCTN5, ZNF443, ARK2C, NPEPPS, DDX5, MKS1, MEX3C, ZNF528, DDX17, RP11-437B10.1, UBXN7, ZNF711, MED13, SRSF11, OGT, CH17-258A22.4, RFX7, SYNRG, ZIC3, LTN1, DCAF7, NUDT21,
DDX52, MARCHF6, ZNF846, VN2R10P, ASXL3, RRN3P1, VPS13C, PYGO1, GDPD1, USP43, RBM39, NOL11, SMG1, RP11-420K14.6, SPIN4, CNOT6, ZNF550, TTC3, GSE1, NF1, KANSL1, ZNF146, IGF2BP1, ZNF682, ZFP90,
PRPF39, MUM1, SOCS6, C21orf91, SLC25A36, RBMX, PIAS1, TCF4, ZSCAN2, SRSF10, HELZ, ULK2, COIL, RBM41, ZNF887P, ZNF227, SMIM17, CBX1, ZMAT1, HNRNPA3, ZFP30, SFPQ, TIA1, SREK1, CHD2,
FNBP4, PNISR, SON, PPP4R3A, ZNF235, GOLGA2P7, ANKRD10, RP11-15H20.8, DYNC1LI2, PHF6, ZNF507, ERI2, LUC7L, BRWD3, BNIP3P26, ZNF841, RP11-266L9.6, SRSF6, CELF1, SSH2, ZNF112, VEZF1, CASC3, CCNT2, INSM1,
ZNF84, EFCAB13, PIAS2, SETD5, DNMT3B, RNFT1, ZNF137P, FBXO11, H3-3A, ZC3H11A, BNIP3P27, BNIP3P9, INTS2, ADNP, RP11-242D8.2, ZNF737, SMAD2, HNRNPH1, NINL, ZNF730, SCML2, PUM2, PCDH19, PIGL, SOS2,
ZNF776, DMTF1, PARP6, CDH20, ARGLU1, ZFP1, HNRNPA2B1, RNMT, ZNF43, RBBP6, ILF3, SRSF2, VASH2, SUMO2, CENPV, LRRC28, TRMT13, CLK1, WSCD1, KIAA0408, FAM76B, TRA2A, RPRD1A, RPS6KB1, SRSF5,
SPG11, RBM26, CDRT4, ZNF624, TCP11X2, DACH1, TCERG1, HNRNPDL, SEMA6D, HP1BP3, HNRNPK, PRP4K, CCDC14, ZNF607, BRD7, FAM13B, NSD3, SS18L1, MALT1, DDX39B, YTHDC2, SETBP1, RHBDL3, RP11-382A20.3, NKD1,
PCNX4, TARDBP, ZNF587, KLHL14, UHRF2, ZC3H14, SUPT20H, TTC14, ZNF83, SLC7A3, RIBC2, U2SURP, CNTNAP4, EZH2, BNIP3P17, PTPN2, RBPJ, CHRNB4, ZNF160, ZCCHC14, MYSM1, UBTD2, RP11-420K14.3, ZIK1, SCML2P2,
KLHL23, WASH5P, NUDT11, POGZ, NR2C2, ZNF491, MAT2A, KDM6A, H3-3B, FNBP1L, CREBZF, CDH2, ZNF253, CECR2, EIF4G2, ZNF586, FAN1, TTLL9, RAX, RBBP4, RALGAPA2, RGL4, RP11-420K14.2, NKTR, LDLRAD3
